Compound: tamoxifen
Species: Homo sapiens
Database: DSigDB
Evidence: PubChem bioassay activity

Targets (14):
- ATXN2 (ataxin 2): Potency 22.3872 uM; Potency 39.8107 uM
- BAZ2B (bromodomain adjacent to zinc finger domain 2B): Potency 35.4813 uM
- CBX1 (chromobox 1): Potency 35.4813 uM
- CYP19A1 (cytochrome P450 family 19 subfamily A member 1): Potency 4.3541 uM; Potency 7.6959 uM
- EHMT2 (euchromatic histone lysine methyltransferase 2): Potency 10.0 uM; Potency 12.5893 uM; Potency 18.8876 uM
- ESR1 (estrogen receptor 1): Potency 0.8765 uM; Ratio Potency (uM) 1.14663 uM; Potency 1.5484 uM; Ratio Potency (uM) 1.87599 uM
- GMNN (geminin DNA replication inhibitor): Potency 1.2995 uM
- IDH1 (isocitrate dehydrogenase (NADP(+)) 1): Potency 16.3601 uM
- KCNQ1 (potassium voltage-gated channel subfamily Q member 1)
- MLLT3 (MLLT3 super elongation complex subunit)
- PPARD (peroxisome proliferator activated receptor delta): Ratio Potency (uM) 54.941 uM
- STK33 (serine/threonine kinase 33)
- TP53 (tumor protein p53): Potency 31.6228 uM
- UBE2N (ubiquitin conjugating enzyme E2 N)
